Organism: Homo sapiens
Source: Harmonizome dataset GeneRIF Biological Term Annotations
Set type: biological term
Association: gene-biological term associations from literature-supported statements describing functions of genes
Measurement: association by literature curation

Genes (135):
- ANKH (ANKH inorganic pyrophosphate transport regulator)
- ANOS1 (anosmin 1)
- APC (APC regulator of Wnt signaling pathway)
- AQP9 (aquaporin 9)
- AR (androgen receptor)
- ARG2 (arginase 2)
- AVP (arginine vasopressin)
- BBS4 (Bardet-Biedl syndrome 4)
- BRCA1 (BRCA1 DNA repair associated)
- C9orf72 (C9orf72-SMCR8 complex subunit)
- CACNA1A (calcium voltage-gated channel subunit alpha1 A)
- CAV3 (caveolin 3)
- CCP110 (centriolar coiled-coil protein 110)
- CEP164 (centrosomal protein 164)
- CLCN1 (chloride voltage-gated channel 1)
- CLU (clusterin)
- CNBP (CCHC-type zinc finger nucleic acid binding protein)
- CNTROB (centrobin, centriole duplication and spindle assembly protein)
- COL1A1 (collagen type I alpha 1 chain)
- COL2A1 (collagen type II alpha 1 chain)
- CPAP (centrosome assembly and centriole elongation protein)
- CST3 (cystatin C)
- CYP2D6 (cytochrome P450 family 2 subfamily D member 6 (gene/pseudogene))
- DCN (decorin)
- DCTN1 (dynactin subunit 1)
- DHFR (dihydrofolate reductase)
- DMD (dystrophin)
- EBP (EBP cholestenol delta-isomerase)
- EGFR (epidermal growth factor receptor)
- EHMT1 (euchromatic histone lysine methyltransferase 1)
- EMD (emerin)
- EVC2 (EvC ciliary complex subunit 2)
- F2 (coagulation factor II, thrombin)
- F8 (coagulation factor VIII)
- FECH (ferrochelatase)
- FGD1 (FYVE, RhoGEF and PH domain containing 1)
- FGFR2 (fibroblast growth factor receptor 2)
- FGG (fibrinogen gamma chain)
- FHL1 (four and a half LIM domains 1)
- FLCN (folliculin)
- FLNA (filamin A)
- FLT1 (fms related receptor tyrosine kinase 1)
- FUT2 (fucosyltransferase 2 (H blood group))
- G6PD (glucose-6-phosphate dehydrogenase)
- GAD2 (glutamate decarboxylase 2)
- GJB1 (gap junction protein beta 1)
- GJB2 (gap junction protein beta 2)
- GNAS (GNAS complex locus)
- GNB3 (G protein subunit beta 3)
- GP1BA (glycoprotein Ib platelet subunit alpha)
- GPC3 (glypican 3)
- H19 (H19 imprinted maternally expressed transcript)
- HBA2 (hemoglobin subunit alpha 2)
- HBB (hemoglobin subunit beta)
- HLA-A (major histocompatibility complex, class I, A)
- HLA-C (major histocompatibility complex, class I, C)
- HMBS (hydroxymethylbilane synthase)
- HNF1A (HNF1 homeobox A)
- HPRT1 (hypoxanthine phosphoribosyltransferase 1)
- HTR2A (5-hydroxytryptamine receptor 2A)
- HTT (huntingtin)
- IDS (iduronate 2-sulfatase)
- IGF1 (insulin like growth factor 1)
- IGF1R (insulin like growth factor 1 receptor)
- IGF2 (insulin like growth factor 2)
- IKBKG (inhibitor of nuclear factor kappa B kinase regulatory subunit gamma)
- IL10 (interleukin 10)
- IL10RA (interleukin 10 receptor subunit alpha)
- IL6 (interleukin 6)
- INS (insulin)
- IRF6 (interferon regulatory factor 6)
- KATNB1 (katanin regulatory subunit B1)
- KCNJ11 (potassium inwardly rectifying channel subfamily J member 11)
- KIF24 (kinesin family member 24)
- KIF3A (kinesin family member 3A)
- KIR2DS4 (killer cell immunoglobulin like receptor, two Ig domains and short cytoplasmic tail 4 (gene/pseudogene))
- KIT (KIT proto-oncogene, receptor tyrosine kinase)
- LMX1B (LIM homeobox transcription factor 1 beta)
- MAPT (microtubule associated protein tau)
- MECP2 (methyl-CpG binding protein 2)
- MT-ATP6 (mitochondrially encoded ATP synthase 6)
- MTHFR (methylenetetrahydrofolate reductase)
- MTM1 (myotubularin 1)
- MTRR (5-methyltetrahydrofolate-homocysteine methyltransferase reductase)
- MUC1 (mucin 1, cell surface associated)
- NKX2-1 (NK2 homeobox 1)
- NR0B1 (nuclear receptor subfamily 0 group B member 1)
- NRXN1 (neurexin 1)
- OCRL (OCRL inositol polyphosphate-5-phosphatase)
- OFD1 (OFD1 centriole and centriolar satellite protein)
- ORM2 (orosomucoid 2)
- PAEP (progestagen associated endometrial protein)
- PAPPA2 (pappalysin 2)
- PARD6G (par-6 family cell polarity regulator gamma)
- PCDH19 (protocadherin 19)
- PEG3 (paternally expressed 3)
- PGR (progesterone receptor)
- PHEX (phosphate regulating endopeptidase X-linked)
- PHF6 (PHD finger protein 6)
- PHOX2B (paired like homeobox 2B)
- PLP1 (proteolipid protein 1)
- PTPN11 (protein tyrosine phosphatase non-receptor type 11)
- RAB11A (RAB11A, member RAS oncogene family)
- RANBP2 (RAN binding protein 2)
- RBBP8 (RB binding protein 8, endonuclease)
- RDH5 (retinol dehydrogenase 5)
- RET (ret proto-oncogene)
- RETN (resistin)
- RP1L1 (RP1 like 1)
- S100B (S100 calcium binding protein B)
- SCN1A (sodium voltage-gated channel alpha subunit 1)
- SDHD (succinate dehydrogenase complex subunit D)
- SETX (senataxin)
- SFTPC (surfactant protein C)
- SHOX (SHOX homeobox)
- SLC14A2 (solute carrier family 14 member 2)
- SLC16A2 (solute carrier family 16 member 2)
- SLC6A4 (solute carrier family 6 member 4)
- SPG11 (SPG11 vesicle trafficking associated, spatacsin)
- SRD5A2 (steroid 5 alpha-reductase 2)
- TADA1 (transcriptional adaptor 1)
- TAFAZZIN (tafazzin, phospholipid-lysophospholipid transacylase)
- TF (transferrin)
- TFAP2A (transcription factor AP-2 alpha)
- THRB (thyroid hormone receptor beta)
- TP63 (tumor protein p63)
- TRPS1 (transcriptional repressor GATA binding 1)
- TTK (TTK protein kinase)
- TWNK (twinkle mtDNA helicase)
- UGT1A (UDP glucuronosyltransferase family 1 member A complex locus)
- UNC13D (unc-13 homolog D)
- VDAC3 (voltage dependent anion channel 3)
- VEGFA (vascular endothelial growth factor A)
- WFS1 (wolframin ER transmembrane glycoprotein)
- ZIC3 (Zic family zinc finger 3)

Set: mother
